# GOBP_DENDRITIC_CELL_DIFFERENTIATION

Organism: Homo sapiens
Source: MSigDB 2026.2.Hs, GO biological process

dendritic cell differentiation

Members (39):
- IL20RB (interleukin 20 receptor subunit beta)
- LGALS9 (galectin 9)
- F2RL1 (F2R like trypsin receptor 1)
- BATF3 (basic leucine zipper ATF-like transcription factor 3)
- FLT3LG (fms related receptor tyrosine kinase 3 ligand)
- CSF2 (colony stimulating factor 2)
- TRPM2 (transient receptor potential cation channel subfamily M member 2)
- MIR223 (microRNA 223)
- BATF2 (basic leucine zipper ATF-like transcription factor 2)
- TMEM176A (transmembrane protein 176A)
- DHRS2 (dehydrogenase/reductase 2)
- BATF (basic leucine zipper ATF-like transcription factor)
- LYN (LYN proto-oncogene, Src family tyrosine kinase)
- TREM2 (triggering receptor expressed on myeloid cells 2)
- IL20RA (interleukin 20 receptor subunit alpha)
- DCSTAMP (dendrocyte expressed seven transmembrane protein)
- LILRB2 (leukocyte immunoglobulin like receptor B2)
- CEBPB (CCAAT enhancer binding protein beta)
- CCL19 (C-C motif chemokine ligand 19)
- IL20 (interleukin 20)
- FCGR2B (Fc gamma receptor IIb)
- HMGB1 (high mobility group box 1)
- GAS6 (growth arrest specific 6)
- TMEM176B (transmembrane protein 176B)
- CAMK4 (calcium/calmodulin dependent protein kinase IV)
- TGFBR2 (transforming growth factor beta receptor 2)
- AXL (AXL receptor tyrosine kinase)
- PRTN3 (proteinase 3)
- TAOK3 (TAO kinase 3)
- UBD (ubiquitin like modifier D)
- CCR7 (C-C motif chemokine receptor 7)
- CLEC12A (C-type lectin domain family 12 member A)
- HLA-G (major histocompatibility complex, class I, G)
- IRF8 (interferon regulatory factor 8)
- FLT3 (fms related receptor tyrosine kinase 3)
- IL4 (interleukin 4)
- HLA-B (major histocompatibility complex, class I, B)
- LILRB1 (leukocyte immunoglobulin like receptor B1)
- AGER (advanced glycosylation end-product specific receptor)

Exact source: GO:0097028
